ABplaapppa
Caenorhabditis elegans, WormBase anatomy annotations

Embryonic cell of pedigree ABplaapppa, precursor of embryonic large hypodermal syncytium.

Identifier: WBbt:0006735
Synonyms: hyp7
Parent terms: is a embryonic cell; is a hyp7 precursor cell

Genes expressed here (5):
- egl-18 (Putative transcription factor egl-18): WBPaper00004833
- elt-6 (Transcription factor elt-6): WBPaper00040986; WBPaper00004833
- hcp-3 (Histone H3-like centromeric protein hcp-3): uncertain, WBPaper00005281
- nhr-2 (Nuclear hormone receptor family member nhr-2): uncertain, WBPaper00002779
- ten-1 (EGF-like domain-containing protein;Teneurin-1;Tox-GHH domain-containing protein): WBPaper00025239

Genes expressed here: WBPaper00040986 (16):
- ama-1 (DNA-directed RNA polymerase II subunit RPB1)
- C25D7.10 (TPT domain-containing protein)
- cdc-5L (Cell division cycle 5-like protein)
- ceh-41 (Homeobox domain-containing protein)
- ceh-43 (Homeobox domain-containing protein;Homeobox protein ceh-43)
- dsl-1 (Delta-like protein dsl-1)
- F21D5.9 (C2H2-type domain-containing protein)
- lin-26 (Transcription factor lin-26)
- myrf-2 (Myelin regulatory factor homolog 2, N-terminal)
- nhr-171 (Nuclear receptor domain-containing protein)
- nhr-23 (Nuclear hormone receptor family member nhr-23)
- nhr-49 (NR LBD domain-containing protein;Nuclear hormone receptor family member nhr-49)
- pha-4 (Defective pharyngeal development protein 4)
- rbm-26 (C3H1-type domain-containing protein;RRM domain-containing protein)
- unc-130 (Forkhead box protein unc-130)
- zip-8 (bZIP transcription factor 8)

Genes expressed here: enriched, WBPaper00061340 (300):
gst-42 aass-1 let-653 fln-2 phlp-2 ptr-1 prx-5 prx-14 spin-1 ctsa-3.2 sym-1 acsd-1 pah-1 cest-24 fig-1 mlt-11 zip-12 glam-3 ech-8 VC5.2 nhr-94 qdpr-1 F31C3.6 dao-3 hsp-25
Y110A2AL.4 cbl-1 mfsc-1 T24C12.3 idpp-16 sru-20 E04F6.6 unc-52 col-121 pals-1 best-8 W04H10.6 cyp-13B2 cyp-34A1 C06C3.4 nhr-163 nhr-152 cysl-2 let-4 noah-1 ptr-25 cyn-6 dpy-11 ins-34 pdi-2
fbxa-46 D1014.2 alh-10 ham-2 F48D6.4 nhr-221 bus-6 dpy-17 fkb-7 tbx-11 gtnt-2 cki-2 C26B9.3 cest-33 gpdh-1 T19B10.5 D1005.2 Y41G9A.10 Y41D4B.6 sra-34 F46H5.7 hum-4 prx-2 F46E10.2 F46F11.7
acox-1.2 lips-10 gst-12 F40H3.3 fasn-1 txdc-12.2 aco-1 C44C1.1 aldo-2 gtnt-29 inx-5 C07A4.2 F46G11.6 gly-6 erp-44.2 faxc-1 F32H2.6 nhr-34 lrp-1 vgln-1 acbp-3 cpg-8 lam-3 cpt-4 pcbd-1
dhs-4 npr-42 dnj-20 C47E12.13 T25B9.1 R05H11.2 txdc-12.1 acn-1 K07B1.4 F57B9.1 fkb-3 drd-1 T05E12.8 sma-1 F40A3.2 tag-10 cpg-20 H40L08.2 Y102A11A.5 cht-1 ifb-1 ctg-1 Y38H8A.1 tag-273 F11E6.9
ret-1 Y58A7A.2 igdb-3 T09F5.1 K08H2.7 Y54E5A.8 clec-1 cyp-13B1 ras-2 mca-2 Y57G11C.31 F38B7.2 mab-21 maoc-1 lfe-2 lact-8 pmp-2 nnt-1 dpy-10 ctl-2 clec-196 C55A6.6 lact-5 B0205.4 dhs-27
acdh-12 ced-1 H41C03.1 nhr-263 pgm-2 nhr-62 acs-5 aagr-4 ceeh-1 dsl-6 kynu-1 T14B4.5 inx-12 C39B10.7 wrt-10 Y41G9A.5 bus-18 ptr-23 Y45F10A.7 hgo-1 pmpl-1 nsy-4 nac-1 dbd-2 Y55B1BL.1
prx-6 hxk-1 ZK402.3 tep-1 gst-20 F53F1.2 cal-5 K11H12.7 C29E4.15 him-8 mecr-2 Y51H4A.24 cyp-13A10 F58B6.1 Y73C8B.3 idh-1 ugt-25 lpr-7 C26F1.1 rml-3 col-158 F15B9.8 F55C9.5 Y23H5B.8 hacl-1
nab-1 rml-4 elt-3 nhr-97 F41C3.2 str-31 C01H6.8 pax-3 clec-78 K03B8.8 cutl-2 dsl-3 F55C9.3 hch-1 T01D1.8 C48E7.1 T19C4.1 Y45F10B.59 inx-13 chw-1 F53B3.5 acdh-11 M03A1.8 vab-19 C05C8.7
B0393.5 B0365.9 fbn-1 C31C9.7 F44E2.4 dhs-28 daf-22 B0361.9 F27D9.7 pod-2 cpn-2 dhs-21 asns-2 K10D3.6 C09F9.2 R12C12.5 zig-3 cuti-1 K09G1.1 dpy-7 W09D6.5 dpy-3 prx-3 col-76 ven-1
F58H10.1 F48F7.3 vab-3 acox-1.1 noah-2 T20B3.1 grsp-3 gmap-1 R148.5 dhhc-4 pmt-2 tdo-2 nlp-31 sqt-3 ins-33 hadb-1 F17C8.9 dct-6 ugt-60 ttr-20 nhr-22 K02E10.4 ZK669.2 srlf-31 prx-13
mlt-8 cyp-29A2 nhx-3 F37C4.4 cpg-24 gtnt-51 dpy-14 sdz-8 nhr-145 best-14 mcu-1 ifa-3 rml-5 C17C3.1 Y106G6D.8 R05D3.9 nhx-1 prx-12 T28C6.8 gpdh-2 dpy-2 mup-4 ugt-58 let-805 F26E4.3
